Organism: Canis lupus familiaris
Source: miRDB v6.0
Method: targets predicted by MirTarget, scored from 50 to 100; a score above 80 is most likely real

Predicted targets, score 80 to 90 (60):
RAP2C, RAB23, CSGALNACT2, LCN15, KICS2, BTBD3, SORL1, MAGEL2, RAB30, KCNQ3, ADAM22, PPIL1, TSN, PTPN2, MAP1LC3A, WWTR1, TP63, AMOTL1, DDX18, PLEKHO2, NOPCHAP1, TIGD2, SPTLC2, MYORG, BRS3,
FGF1, BMAL2, KHDC4, MAN1A2, DLX3, BCAT1, GSDME, ATXN1L, SLC35F5, DNAJC15, DMXL1, ITPR2, PGAP4, LNPEP, IL20RB, RASAL2, TGFB2, VGLL3, LPL, AKAP6, PAX5, RERE, FAM76B, KBTBD8, KIAA0513,
ZC3H14, IPO8, SH3PXD2A, DFFA, SUV39H2, POLDIP2, DZIP1, BCL2L13, CALN1, BTAF1

Predicted targets, score 90 to 100 (27):
AHCYL1, ATP11A, ATP6V1D, CAMSAP2, DKK4, DST, E2F7, FAF2, FLNB, IKZF3, ITGB1BP2, KLK13, LOC102151782, LYN, NIPBL, PHF24, PTPRB, RAPGEF6, RELN, RNF115, SEC31A, SPRY1, TAL1, TMEM143, TMEM254,
TSLIG3A, WSB1

Transcript models since retired from RefSeq, score 80 or more (141):
XM_014112194, XM_014115704, XM_014120651, XM_005616784, XM_014107360, XM_014120652, XM_005630384, XM_005617055, XM_543914, XM_005626928, XM_005630704, XM_014117887, XM_005628204, XM_014118743, XM_005633346, XM_014122616, XM_005628466, XM_005633433, XM_014117699, XM_014111764, XM_005642083, XM_005628205, XM_014120880, XM_005619087, XM_014111404,
XM_848558, XM_014111068, XM_005633814, XM_005622270, XM_014113911, XM_005631168, XM_847252, XM_014108706, XM_003433264, XM_005626066, XM_005617116, XM_014117816, XM_005616786, XM_540561, XM_014119700, XM_014110913, XM_014110356, XM_014115208, XM_005631162, XM_014111762, XM_005618070, XM_005617113, XM_005631165, XM_005616787, XM_014119706,
XM_014118086, XM_859534, XM_539006, XM_014111761, XM_542756, XM_014115049, XM_005619382, XM_005619660, XM_005629174, XM_014106711, XM_005641817, XM_014114242, XM_005622271, XM_014117697, XM_005616788, XM_005616785, XM_005634339, XM_534452, XM_005619659, XM_005634473, XM_014120749, XM_014106688, XM_014117698, XM_546476, XM_844510,
XM_014120879, XM_535151, XM_014121460, XM_005627504, XM_014115836, XM_014107742, XM_014106710, XM_005628050, XM_005616789, XM_005619661, XM_014110435, XM_014113910, XM_005631161, XM_005631164, XM_014118082, XM_014118744, XM_005616790, XM_005621398, XM_005617177, XM_014121606, XM_014118089, XM_014112501, XM_005637389, XM_014108105, XM_014113359,
XM_014113152, XM_014107070, XM_014122617, XM_005617176, XM_863127, XM_005628206, XM_014119707, XM_014108913, XM_005637392, XM_014116599, XM_014111069, XM_014117700, XM_005630882, XM_845564, XM_014111763, XM_003640143, XM_005625451, XM_005625450, XM_005628465, XM_014120909, XM_014117701, XM_014117702, XM_014111369, XM_005626927, XM_014110036,
XM_014121321, XM_005624548, XM_014118084, XM_005625086, XM_005634340, XM_014107071, XM_014118849, XM_014115835, XM_536371, XM_005631163, XM_005633348, XM_014118087, XM_534287, XM_005616792, XM_005639705, XM_014108912

microRNA: cfa-miR-2387
